Organism: Homo sapiens
Source: DrugCentral

Targets (5):
- CNGA1 (cyclic nucleotide gated channel subunit alpha 1): blocker; pIC50 6.7; ion channel
- CNGA2 (cyclic nucleotide gated channel subunit alpha 2): blocker; pIC50 5.6; ion channel
- KCNN1 (potassium calcium-activated channel subfamily N member 1): blocker; pIC50 6.4; ion channel
- KCNN3 (potassium calcium-activated channel subfamily N member 3): pIC50 5.89; ion channel
- PRKCA (protein kinase C alpha): pIC50 4.96; kinase

Compound: dequalinium
